microRNA set: ZC3H12A
Species: Homo sapiens
Database: miEAA, NPInter mature

microRNAs (5):
hsa-miR-1197 hsa-miR-185-3p hsa-miR-296-3p hsa-miR-4306 hsa-miR-4644
